# cardiac muscle cell contraction (GO:0086003)

Organism: Rattus norvegicus
Source: miEAA, GO Annotations indirect mature

microRNAs (1):
rno-miR-30c-5p
